Compounds and their targets, DGIdb
Organism: Homo sapiens

CSL-654: F9 (TTD)
TTP889: F9 (TTD, TdgClinicalTrial)
PEGNIVACOGIN: F9 (inhibitor; ChEMBL, TdgClinicalTrial)
COMPOUND 57 [PMID: 20121197]: F9 (inhibitor; GuideToPharmacology)
COAGULATION FACTOR IX RECOMBINANT IMMUNOGLOBULIN G1 FUSION PROTEIN: F9 (positive modulator; ChEMBL)
FIDANACOGENE ELAPARVOVEC: F9 (positive modulator; ChEMBL)
TRENONACOG ALFA: F9 (positive modulator; ChEMBL, TTD)
COAGULATION FACTOR IX (RECOMBINANT), GLYCOPEGYLATED: F9 (positive modulator; ChEMBL, TTD)
OL-92: FAAH (DTC)
PF-04862853: FAAH (DTC)
Aryl urea derivative 4: FAAH (TTD)
Aryl urea derivative 5: FAAH (TTD)
Azole derivative 1: FAAH (TTD)
Azole derivative 3: FAAH (TTD)
Azole derivative 5: FAAH (TTD)
Boronic acid derivative 3: FAAH (TTD)
Carbamate derivative 1: FAAH (TTD)
Carbamate derivative 3: FAAH (TTD)
Carbamate derivative 4: FAAH (TTD)
Carbamate derivative 5: FAAH (TTD)
Carbamate derivative 7: FAAH (TTD)
Ethylaminopyrimidine derivative 1: FAAH (TTD)
Isoxazoline derivative 2: FAAH (TTD)
Ketoheterocycle derivative 2: FAAH (TTD)
Pyrrolidinyl urea derivative 1: FAAH (TTD)
Spirocyclic diamine urea derivative 1: FAAH (TTD)
Azetidine urea derivative 1: FAAH (TTD)
Benzyl pyrrolyloxoacetamide derivative 1: FAAH (TTD)
Boronic acid derivative 2: FAAH (TTD)
Carbamide derivative 1: FAAH (TTD)
Carbamoyl oxime derivative 1: FAAH (TTD)
Heteroaryl-substituted urea derivative 2: FAAH (TTD)
Ketoheterocycle derivative 1: FAAH (TTD)
Piperazine urea derivative 1: FAAH (TTD)
Piperazine urea derivative 2: FAAH (TTD)
PMID26413912-Compound-84: FAAH (TTD)
Pyrimidinyl ethylenediamine derivative 1: FAAH (TTD)
Tetra-hydro-naphthalene derivative 3: FAAH (TTD)
Tetra-hydro-naphthyridine derivative 1: FAAH (TTD)
Aryl urea derivative 3: FAAH (TTD)
